microRNA set: GO0006974 response to dna damage stimulus
Species: Homo sapiens
Database: miEAA, miRWalk GO mature

microRNAs (216):
hsa-miR-93-3p, hsa-miR-520h, hsa-miR-429, hsa-miR-1296-5p, hsa-miR-1285-3p, hsa-miR-196a-5p, hsa-miR-380-5p, hsa-miR-7-5p, hsa-miR-106b-5p, hsa-miR-193a-5p, hsa-miR-96-5p, hsa-miR-200b-3p, hsa-miR-216a-5p, hsa-miR-205-5p, hsa-miR-335-5p, hsa-miR-183-5p, hsa-let-7g-5p, hsa-miR-192-5p, hsa-miR-302c-3p, hsa-miR-423-3p, hsa-miR-9-5p, hsa-miR-562, hsa-miR-519a-3p, hsa-miR-339-5p, hsa-miR-34b-3p,
hsa-miR-150-5p, hsa-miR-361-5p, hsa-miR-125b-5p, hsa-miR-196b-5p, hsa-miR-200c-3p, hsa-miR-302a-3p, hsa-miR-151a-3p, hsa-miR-208b-3p, hsa-let-7d-5p, hsa-miR-425-3p, hsa-miR-503-5p, hsa-miR-34c-5p, hsa-miR-708-3p, hsa-miR-196b-3p, hsa-miR-365a-3p, hsa-miR-324-3p, hsa-miR-519b-3p, hsa-miR-1260b, hsa-miR-222-3p, hsa-miR-146b-5p, hsa-miR-296-3p, hsa-miR-103a-3p, hsa-miR-99a-5p, hsa-miR-342-3p, hsa-miR-877-3p,
hsa-miR-338-3p, hsa-miR-30d-5p, hsa-miR-212-3p, hsa-miR-328-3p, hsa-miR-23a-3p, hsa-miR-17-5p, hsa-miR-148b-3p, hsa-miR-128-3p, hsa-miR-449c-5p, hsa-miR-1914-5p, hsa-miR-106a-5p, hsa-miR-101-5p, hsa-miR-449a, hsa-miR-299-5p, hsa-miR-20b-5p, hsa-miR-155-5p, hsa-miR-221-3p, hsa-miR-519d-3p, hsa-miR-135b-5p, hsa-miR-125a-5p, hsa-miR-34a-3p, hsa-miR-630, hsa-miR-572, hsa-miR-298, hsa-miR-485-5p,
hsa-miR-107, hsa-miR-372-3p, hsa-miR-99b-5p, hsa-miR-590-3p, hsa-miR-608, hsa-miR-181d-5p, hsa-miR-483-5p, hsa-miR-10b-5p, hsa-let-7f-2-3p, hsa-miR-224-5p, hsa-miR-148a-3p, hsa-miR-363-3p, hsa-miR-18a-3p, hsa-miR-106b-3p, hsa-miR-657, hsa-miR-34a-5p, hsa-miR-605-5p, hsa-miR-423-5p, hsa-miR-193b-3p, hsa-miR-373-3p, hsa-miR-3144-3p, hsa-miR-454-3p, hsa-miR-451a, hsa-miR-374a-5p, hsa-miR-184,
hsa-miR-744-5p, hsa-miR-92a-3p, hsa-miR-515-3p, hsa-miR-361-3p, hsa-miR-16-5p, hsa-miR-26a-5p, hsa-miR-320b, hsa-miR-199a-5p, hsa-miR-217-5p, hsa-miR-548b-3p, hsa-miR-30e-3p, hsa-miR-615-3p, hsa-miR-31-5p, hsa-miR-30a-5p, hsa-let-7b, hsa-miR-21-5p, hsa-miR-520b-3p, hsa-miR-125b-2-3p, hsa-miR-20a-5p, hsa-miR-24-2-5p, hsa-miR-181b-5p, hsa-miR-18a-5p, hsa-miR-25-3p, hsa-miR-24-3p, hsa-miR-143-3p,
hsa-miR-375-3p, hsa-miR-30c-5p, hsa-miR-200a-3p, hsa-miR-99b-3p, hsa-miR-132-3p, hsa-miR-30b-5p, hsa-miR-135a-5p, hsa-miR-652-3p, hsa-let-7f-5p, hsa-miR-19b-3p, hsa-let-7c-5p, hsa-miR-182-5p, hsa-miR-19a-3p, hsa-miR-122-5p, hsa-miR-146a-5p, hsa-miR-186-5p, hsa-miR-29a-3p, hsa-miR-943, hsa-miR-1226-3p, hsa-miR-520a-3p, hsa-miR-296-5p, hsa-miR-149-5p, hsa-miR-345-5p, hsa-miR-1301-3p, hsa-miR-214-3p,
hsa-miR-138-5p, hsa-miR-204-5p, hsa-miR-136-5p, hsa-miR-1229-3p, hsa-miR-195-5p, hsa-miR-26b-5p, hsa-let-7e-5p, hsa-miR-519c-3p, hsa-miR-521, hsa-miR-181a-5p, hsa-miR-15b-5p, hsa-miR-760, hsa-miR-374b-5p, hsa-miR-33a-5p, hsa-let-7c, hsa-miR-324-5p, hsa-miR-98-5p, hsa-miR-223-3p, hsa-miR-145-5p, hsa-miR-124-3p, hsa-miR-133a-3p, hsa-miR-504-5p, hsa-miR-27a-3p, hsa-miR-208a-3p, hsa-miR-127-3p,
hsa-miR-654-3p, hsa-miR-15a-5p, hsa-miR-101-3p, hsa-miR-181c-5p, hsa-miR-197-3p, hsa-miR-505-5p, hsa-miR-484, hsa-miR-210-3p, hsa-let-7b-5p, hsa-miR-769-3p, hsa-miR-639, hsa-miR-18b-5p, hsa-miR-449b-5p, hsa-miR-142-3p, hsa-miR-153-3p, hsa-miR-19b-1-5p, hsa-miR-29c-3p, hsa-let-7a-5p, hsa-miR-942-5p, hsa-miR-29b-3p, hsa-miR-28-5p, hsa-miR-93-5p, hsa-miR-425-5p, hsa-miR-378a-3p, hsa-miR-708-5p,
hsa-miR-519e-3p, hsa-miR-505-3p, hsa-miR-92b-3p, hsa-miR-130b-3p, hsa-miR-421, hsa-miR-34b-5p, hsa-miR-769-5p, hsa-miR-320a-3p, hsa-miR-215-5p, hsa-miR-16-1-3p, hsa-miR-424-5p, hsa-miR-935, hsa-miR-1-3p, hsa-miR-612, hsa-miR-100-5p, hsa-miR-331-3p
